Transcription factor: CEJ1 (AT3G50260) (part 4 of 5)
Species: Arabidopsis thaliana
Database: AGRIS AtRegNet

DAP-seq targets, PMID 27203113, continued:
AT3G59640, AT1G21470, AT3G61550, AT3G29037, AT4G08035, AT5G41190, AT1G32975, AT1G28000, AT3G10630, AT2G37140, MIR777, AT3G62780, AT1G49460, AT1G72510, AT5G12100, AT3G42800, AT1G14686, SKdZeta, AT1G67875, AT5G53900, AT3G16680, AT1G43624, AT1G71870, AT3G44700, AT5G53144,
ABCC12, AT3G24490, AT1G63570, AT1G02700, AT3G10330, AT2G25200, AT1G79470, GALS1, ASL5, AT2G17760, UCC1, GIP2, AT2G44940, AT2G44930, AT1G80180, PIP5K6, MEE48, AT3G60980, PFI, AT1G32890, AT5G45280, sks10, AT3G44280, AT3G60050, TRM21,
AT5G44410, TKI1, AT3G58090, AT2G34810, AT4G25070, SP1L5, AT5G41380, GGT4, PRHA, AT2G17530, AT2G26110, AT1G80140, AT3G02490, AT4G19950, AT2G13960, AT2G10530, AT1G55030, AT1G03050, AT1G08315, TPPI, PLDP2, ASE1, LOG6, AT4G18220, ATP-PRT2,
ORP4A, AT4G10400, NIA1, AT1G78310, CAT3, AT2G30780, AT4G22020, AT5G61360, AT4G01670, emb1796, AT3G16800, AT5G35580, QWRF4, UGT75B2, UCP2, ENODL16, SPT, VIM5, AT5G53451, AT3G15200, AT2G46160, AT1G14930, AT4G13130, HAOX1, AT2G24600,
AT2G43800, SRP3, AT2G34360, AT3G27330, AT1G19010, PLP3b, AT3G53840, AT2G28970, AT1G09160, AT4G27435, AT3G59300, AT3G09620, AT3G23660, AT2G43700, MIR156c, AT4G07390, AT3G21670, MEE34, CRY1, CDEF1, PHT1;7, AT5G01280, AT4G29270, AIRP2, ASE3,
AT2G20465, AT4G06534, AT1G21500, TRY, AT1G25320, AT3G24760, CRK3, AT1G57810, AT4G37530, BGLU18, LAC12, AT1G15810, AT1G76810, G6PD5, ECI1, MTHFR1, AT5G10760, AT5G57040, HAI1, PDX1.2, AT2G37610, CDR1, AT2G23540, AT2G47740, AT4G30780,
AT3G44798, AT3G08870, AT1G74440, sks4, JAZ10, MRLK, AT2G30320, AT5G24600, COR413IM1, AT5G01080, RXF26, RLK, RPL3B, RALFL11, AT5G59000, TOPP9, JAG, PRXR1, WRKY31, AT5G24318, AT5G12323, AT3G44400, PRA1.F1, AT5G50350, MC1,
LRL1, AT1G49260, AT5G61490, AT4G23000, IRT2, CLE16, AT2G25980, AT3G06870, AT1G71900, AT1G19330, MAN1, AT2G40200, MIR837, MEE62, AT5G19473, AT5G55970, AT5G14011, AT1G55220, AGL103, AT1G73750, MEE23, AT5G52380, AT1G05291, PMAT1, ZPR3,
ENODL18, LHW, FLA1, APE1, ATE1, CLH2, IDH2, AT5G15360, AT5G65480, AGD1, AT4G22066, AT5G50140, AT1G14090, AT5G10110, AT3G58380, AT4G26030, AT2G36145, WRKY47, ADF6, RBL14, AT1G02816, VLN4, MIR156h, PSBR, UCP3,
AT4G17480, AT2G01600, ENODL4, mSFC1, GLC, CLE17, AT5G08360, AT3G50560, GATA5, MOT2, AT3G12320, AT2G17043, AT4G38030, AT1G14200, PA2, AT4G31130, AT5G41755, AT3G60328, AT1G67130, AT5G66520, AT3G23370, AT2G47960, AT2G18245, RH8, BAT5,
AT4G26450, MTN1, AT4G01925, AT1G64100, SD2-5, TT10, AT4G18580, YLS5, AT2G28625, AT3G29255, AT3G28590, ROH1, CNGC8, AT1G47520, VPS26A, AMT1;3, NAC075, AT2G10920, MEE51, AT5G41320, AT5G55180, AT5G37560, RALFL14, AT4G13720, AT1G68360,
AT1G08210, PFS2, LOG1, AT5G51260, BGLU6, AT5G58720, BUBR1, ICS2, BIL4, TOC64-V, SEC10, AT1G73110, BG3, AT1G33600, AT5G35930, TIFY7, AT2G47530, AT3G51360, 4CL3, AT5G66240, AT2G21480, AT5G64550, AT5G37750, AT3G05835, ZIP4,
PAL3, AT1G49140, AT4G01600, AT1G50580, AT4G23500, AT1G20580, AT5G03180, U2.7, EMB1586, FIP2, CRK12, AT1G01990, AT5G62627, AT4G12450, FVE, TSF, AT1G73602, AT3G47830, RHL1, WOX5, CHX24, MIR834, SE, MEF9, OTS2,
AT4G32250, SVR7, UBP17, AT5G01110, HINT 2, RCE1, AT3G53370, RHA1, AT2G01990, MGT9, PMZ, AT4G31265, ACAT2, AT5G43030, AT4G33890, EXL4, AT1G11630, AT1G44790, AT1G68500, AT1G66480, AT5G02580, NAC105, AT3G57750, UMAMIT17, VHP2;2,
HTA7, AT2G01070, PS1, HT1, AT1G70880, AT4G14330, PRF5, AT5G56980, AT3G07150, AT1G55070, GORK, A/N-InvD, PP2CG1, GATL7, FAD6, AT2G47440, ATMAP65-6, AT3G56510, SPR1, EMB269, RPA32B, AT4G31570, AT3G61310, AT2G38520, SHY2,
AT3G32465, AT1G53530, AT3G45760, ATCHX8, MOS1, AT2G31140, AT3G23645, AT1G29730, AT3G58980, AT3G08680, AT2G40280, CMPG1, CLC2, AT5G16700, AT3G20890, GLR2.4, PP2-B15, AT3G61721, MYB5, AT5G38393, AT3G14360, AGP17, AT1G02350, EDM2, WRKY7,
SAUR21, PYL11, HON4, PRA8, OFP12, CLE9, AT3G53400, APS4, AT2G39210, AT5G66650, ABCC7, ILA, SERPIN1, AT5G41400, AT5G58610, AT2G38920, AT3G01860, LAS1, AT5G13890, AT2G42700, AT3G60520, AT2G39870, hemb2, AT2G31920, MIRO2,
AT2G45600, AT5G08200, AT4G37810, GRP2B, AT1G61255, MIR420, AT1G26860, AT4G16450, SULTR3;2, AT3G60810, AT2G37362, AT4G36970, AT4G11770, GXMT1, PKS1, AT2G28810, AT1G61620, AT1G42980, AT2G31585, AT1G12100, AT5G41510, AT2G39630, AT3G03341, HHP3, CRK30,
SKIP16, AT4G36210, AT5G67630, AT2G45040, AT3G05570, NRT2:1, AT1G65710, APTX, AT4G08850, AT4G15010, AT5G60380, AT3G17430, PP2-B6, AT4G29640, CYP77B1, AT2G21080, HDA7, AT4G09090, AT1G28447, AT2G39560, AT3G02060, AT5G51370, AT3G16760, AT1G43245, AT4G12220,
OSM34, PUB12, AT5G06490, AT5G20810, LBD40, PLDBETA1, AT5G23989, AT5G45880, AT2G46050, MYB107, AT5G27110, EMB2296, AT5G57130, AT1G32172, AT3G48200, AT3G11320, AT4G39560, AT1G19060, AT3G11760, LNO1, DIP2, AT3G47980, AT5G07900, AT1G63540, SWI1,
FRS3, AT3G46375, AT5G25400, FIP1[V], AT3G15800, AT5G23035, LPR1, AT5G42955, AT1G48670, AT3G11310, AT2G24030, CSLC04, AT1G30740, AT2G48130, AT5G18850, PERK6, AT1G07650, AUL1, SADHU1-3, AT3G53402, AT5G21970, AT1G21475, AT1G16230, AT5G23100, AT3G11590,
AT3G57470, DEG1, NCED4, AT1G79780, AT3G02270, MAP70-3, AT2G34140, AT2G03690, AT4G21366, AT1G14640, AT4G37230, AT1G21560, AT3G29240, PSBQA, AT1G25510, AT3G10950, GSA2, AT5G51740, AT1G04425, AT2G20330, LCR35, AT4G38140, AT3G07760, AT2G33300, MTM1,
AT2G40230, AT5G51000, AT1G43810, AT5G08300, AT2G33430, PAA1, AT3G48195, AT1G52347, RFC2, AT1G15870, AT2G30050, AT4G25710, HEB1, ERF110, WRKY48, AT2G35840, MEF18, AT4G14500, emb1129, AT5G06540, ABCG31, AT2G33250, AT5G35660, AT4G07931, IDD11,
AT4G27620, PUR7, AT4G14730, AT5G40140, AT5G45360, AT4G16140, AT1G22610, AT1G28540, AT1G32740, PABN1, TAAC, HMA3, AT1G21010, AT2G34380, AT3G17130, ZAR1, AT1G29530, AT1G63535, AT4G36245, AT3G15760, GSL1, PRMT11, AT1G34020, AT3G17950, AT3G02010,
HDA15, STE1, AT3G17780, DRIP1, AT2G25800, AT2G18520, AT3G20555, AT5G56040, GLX1, AT4G16530, AT5G67350, TBL11, AT1G28620, SSP4b, AT2G28680, UBP5, MAP65-8, AT3G63095, AT1G75560, AT3G45230, GH3.4, AT2G24280, AT1G15015, LSH1, OFP13,
AT3G01327, AT5G22320, AT5G59250, PRA1.F4, PAO5, AT3G23171, AT1G70380, AT5G53030, DL3, AT5G39380, ICK3, AT2G46250, AT1G31790, SHM1, MIR172b, AT5G61990, AT1G17910, AT5G15700, GDAP1, PPC2, BBX10, AT5G65320, AT3G52905, AT5G01980, AT5G27470,
AT5G03490, WR3, WRKY68, AT3G27283, AT2G16900, WRKY72, NIR1, AT5G49530, AT5G63820, CYP81D4, GPAT4, GH9B7, BRIZ1, AT2G28510, TCP17, AT3G60670, PTL, AT5G14970, AT5G19810, GulLO1, AT1G33925, AT4G36850, TPP2, AT5G42720, PTR3,
AT3G46720, LARP6a, AT5G28280, AT3G20898, AT2G04495, AT4G13630, ZFN1, AT3G46380, AT5G15200, AT4G39880, AT3G33530, AT4G24175, AT5G16210, FADA, AT5G47225, AT3G55485, WRKY20, AT2G26520, AT5G11225, AT5G64600, EMB93, AT1G68470, AT5G08510, AT5G67010, AT3G58440,
AT5G46080, AT5G67430, ISA1, AT3G17720, CDKB1;2, AT5G51670, PIP2;4, AT1G35350, EDA9, AT3G62000, AT3G61290, AT5G38460, AT1G15970, AT5G56590, PLA2-ALPHA, AT1G68270, AT1G55950, AT1G05310, AT5G59305, AT4G28480, AT5G43066, AT5G38980, AGL39, AT1G20132, AT1G16630,
AT5G50100, AT5G50130, AT3G05190, AT1G04140, AT1G02210, AT3G53550, NUDT10, AT3G07940, TPR7, ZAC, AT5G62350, AT1G77730, PSEUDOSRKA, AT1G21670, AT5G56880, LTP12, U3B, AT4G36268, AT1G34315, AT3G44840, AT2G31725, AT2G16895, CXE12, AT5G01650, AT1G56210,
IAA9, AT5G66220, AT4G28005, AT3G25060, AT2G40800, AT1G15560, AT5G63180, AT3G43520, AT4G05070, MEE16, AT1G77655, UEV1D-4, PNT1, UBC12, MDP40, AT2G32710, AT1G09800, AT1G63630, AT2G13690, CSLG3, NRT2.3, AT1G02710, ArRABA1h, AT5G57181, AT1G03440,
AT5G64420, AT4G17920, AT1G24160, GATA7, AT1G54200, AT2G32645, UNE10, FKBP13, AT3G13310, AT2G16595, CYP81D2, AT3G18770, AT1G70630, AT2G32310, PP2A-1, PPI1, SPCH, AT1G28310, LCR12, AT5G11550, NAC3, AT5G55050, AT3G14830, AT1G09812, AT1G25400,
AT5G01380, UGP3, AT5G10850, AT1G17400, PUX1, AT3G52060, AT4G33905, AT2G37540, AT4G20200, GTE8, PUB15, AT5G19960, PMD2, AT5G14230, GH9C3, PDE320, FAF2, LSH10, AT5G42110, AT1G64260, AT1G20240, AT3G15040, PP2A-2, PTAC5, AT1G75670,
AT5G67130, AT4G37280, AT1G71865, AT2G16760, AT5G12470, AT1G07200, AT2G37220, BCS1, ERD5, UGT78D1, AT5G04460, AT4G28080, AT1G50650, RPT2a, AT5G61710, TIP2, PHS1, AT1G65010, AT1G73620, IPP2, AT2G37800, AT2G35900, AT3G10915, NPQ7, AT2G26455,
RLP15, AT3G10035, BNQ2, AT5G41900, IDD16, AT1G47271, AT3G62370, AT5G09770, AT1G66235, GA2OX2, VIT1, EPF1, RAB8C, AT3G15720, AT4G28650, AT1G14010, ALB4, MT2A, HCD1, MSL9, AT3G01705, AT1G27690, ALN, UGT72E1, AT3G53235,
WRKY32, AT2G47670, PUX5, AT2G45870, AT3G43825, AT5G40690, AT4G36580, AT2G35070, AT3G13500, SS3, CDPK1, AT1G15280, PDF2, AT5G44585, AT3G26930, LZF1, AT1G27060, TBL41, AT1G06760, UGT85A4, APK4, CFM2, AGP15, CYP96A15, AT2G30300,
AT1G10880, AT3G25573, HIPP25, AT4G25890, AT3G01380, AT5G19760, AT5G04310, AT5G44286, HVA22D, CYP711A1, AT1G65570, LPD1, AT3G47910, GATA10, AT3G11420, AT1G22750, AT3G02480, AT1G53625, AT5G42310, AGG3, AT3G54930, AT2G20970, AT5G43450, AT2G12646, SULTR3;4,
GR, SWEET13, AT5G19750, bZIP2, At17.1, AT1G21590, CYP715A1, AT4G31470, CLE45, AT5G60160, AT3G57320, AT1G13360, CYP71A25, CYP90D1, TBL37, AT5G39220, MYB92, AT3G07340, AT2G22530, AT5G40460, CYP702A8, AT4G39700, P58IPK, AT1G33290, SYNC1,
AT1G72580, AT5G54145, PCME, HIR2, AT5G63630, SBT3.3, AT1G27700, AT4G36750, JAZ6, LAC5, XTH13, AT3G29786, AT2G23880, AT4G02090, AT1G69130, AT5G23750, ALIS1, EMB1873, AT5G14050, LHCB4.1, U3D, LBD4, LARP1a, EMB506, MLO5,
AT5G28635, NAKR1, AT5G18450, AT3G19274, AT4G17718, AT5G51560, APE2, AT5G06790, QS, DRP4B, NSH5, AT5G57770, AT4G35370, AT3G57220, TRFL2, NTMC2T5.1, AT4G31290, AT4G26130, CYP71A19, AT5G63940, AT1G47320, AT3G50550, AT5G17795, AT5G02280, AT5G55600,
PLP5, LTI65, AT2G23840, AT4G11945, AT5G27860, SDG2, AT3G46990, AT4G00872, AT5G65120, SEX4, AT5G63350, AT2G36130, GLR3.6, AT1G68872, AT2G21420, AT4G27840, AT1G34330, AT2G34080, AT5G25570, MTO3, AT3G32389, AT4G09340, AT1G09580, CHL-CPN10, SR34b,
PSK2, CSN6A, SDG35, ABCA7, FKBP12, AT2G32050, AT3G14480, AT1G22600, DRM2, CPK9, AT2G03740, AT3G22160, AT4G10270, AT4G31640, AT4G07820, AT5G14730, emb2742, AT4G13990, FBA5, NCED2, AT5G36293, CNGC10, ty2, AT4G07915, AT3G01750,
AT4G24790, AT4G22760, AT2G40450, AT5G28642, AT5G11140, HA3, AT1G27640, AT5G18710, RPA2, HDH, AT1G60380, YUC7, AT1G13490, AT1G10350, AT2G43630, AT5G22070, AT4G26830, UGT75B1, SURF1, AT5G59210, WPP3, XTH7, AT3G46630, AT1G11850, AT4G12980,
NPY3, AT1G35560, AT2G18162, AT1G78150, AT2G31590, AT4G00305, CNGC14, CSDP1, RIBA2, AT2G15690, AT3G44100, AT5G06700, AT5G04390, PHR1, AT1G21770, AT2G21680, AT1G18485, AT2G15060, CYP714A2, AT5G06770, COL9, BSK3, AT5G60760, AT1G69760, PANC,
AT4G08033, RAB18, AT1G09280, AT3G21300, AT5G65290, SMC2, AT3G14120, RDUF2, AT1G65210, PnsB3, SCRL15, KLCR3, AT5G44417, PREP2, AT3G11285, AT2G23755, MO1, SNOR77, AT5G48730, AT3G52760, FBH3, AT2G43310, AT3G56420, AT1G22670, AT2G48090,
AT5G56940, AT5G50020, DEG10, AT5G39970, AT3G05450, MGT5, AT3G47670, AT5G37840, AT5G43870, AT5G08075, NRPD7, ICU2, AT3G06470, XDH1, AT5G53270, UMAMIT45, ELC, MRD1, AT1G10650, AT3G59455, TSC10B, HCF173, EXO70D3, AT5G28310, CIPK7,
AT3G06700, AT1G04000, AT1G03220, PHB3, NTRB, RBL3, AT5G13520, AT4G00200, AT1G45140, AT5G36100, CYP705A13, ATL15, AT2G27790, AT3G26580, CCR4, OEP6, JMJD5, NSP1, COBL8, AT5G41800, AT2G23790, MTHFR2, AT1G02270, LCBK2, D-CDES,
LON1, AT1G18910, ADA2A, AT3G02930, ELP2, AT5G11350, AT3G01820, AT5G21960, AT2G39530, AUR2, ZW2, SDT, AT1G30730, AT2G45910, AT4G22640, AT5G25800, AT5G62130, AT3G13740, AT1G48325, AT1G49650, AT3G11800, AT5G60800, AT2G28400, AT4G22120, AT4G17430,
AT4G23910, TIF3H1, GA3OX1, FOP1, AT1G68670, MCM2, ASG4, AT5G14110, GAUT7, AT5G44500, AT5G03660, AT1G33890, IRX9-L, CYP78A10, PERK14, AT4G14920, AT5G66660, AT1G15590, AT1G77620, HB5, AT3G26340, MIR319a, AT5G22490, PDIL5-1, mtHsc70-1,
AT5G49060, WRKY4, EDA10, AT1G72175, NPC1, AT5G46874, MYB108, MIR169n, IQD22, AT2G33420, AT3G03852, AT1G22460, AT5G07572, AT5G42930, AT2G01080, PRP39, AT3G53950, AT1G64142, AT1G09750, F8H, NCED9, AT1G33950, GEX3, AT5G44575, RBCS1A,
CID9, AT3G52230, AT5G25590, AT3G23750, AT1G54520, AT2G22400, DHS2, AT1G71866, AT3G47875, AT4G26670, AT3G22070, AT1G76020, FUM1, AT1G22520, AT5G64710, SRX, AT5G09430, AT2G36580, AT1G11590, AT3G02120, HVA22K, ZFP4, CYP91A2, AT4G08460, ABIL3,
UGT72B3, WRKY40, ATK1, APRL4, ACS2, AT2G33170, AT2G23230, AT1G44890, BGLU7, LRL3, AT4G01150, AT1G11740, AT1G03030, AT1G18360, GAE3, AT1G09995, AT3G57580, 4CL8, MYB86, AT4G08868, STOP1, MSR1, AT1G71691, AT5G12930, AT1G63310,
AGP16, XTH31, AT4G30072, AT5G65920, MCM9, B73, AT3G58210, SBH2, AT2G25250, AT2G44090, COB, RWA2, AT3G02610, TBL27, AT5G53800, AT3G04160, AT5G10040, AT3G13560, AT4G12240, AT1G60750, AT3G05625, AT5G65205, AT1G71780, AT1G35516, AT5G19100,
PGK1, AT3G05600, AFB5, AT1G05730, AT5G03837, AT5G52530, AT5G19510, CPD, LAC10, AT4G14740, AT1G49730, AT5G10290, AT3G07620, AT4G05090, AT1G70270, AT3G04350, AT2G18540, AT1G14688, AT1G27470, LSU3, MEE25, MIF1, AT1G72141, AT3G61800, AT2G41870,
FRS2, CAM5, AT2G37370, AT1G68570, AT2G40920, AT5G46900, CESA5, Tudor1, AT3G01810, AT4G40050, FLA10, DCL1, AT1G21050, FZL, MBP2, AT1G18735, AT5G61865, PECT1, AT5G07810, AT5G54020, PAP23, AT1G77400, EDA30, EXLA2, HA2,
ECP63, CYP704A1, COP9, AT1G67920, AT3G53330, PIP2;5, AT1G64380, CHX21, AT4G36010, AT1G45230, JAZ3, AT5G02760, LBD33, PUP15, AT1G19880, CIPK9, PHT4;1, ASP3, AT4G26120, AT3G51450, AT5G50040, AT5G24070, RIC2, AT4G35240, AT3G60286,
AT2G03260, CDKC;1, AT3G01170, FRA8, AT2G19385, FY, AT5G06330, IAA30, CSLC5, TRM25, MIR169b, NCED3, AT4G39600, AT2G05753, AT3G60920, AT3G54210, COG0212, EXPA7, WRKY6, AT1G72140, BASL, AT1G61920, GATL10, AT2G32380, PA200,
GAE1, RABA5E, CYP86A2, AT1G73350, AT3G56350, AT1G20490, AT5G41670, AT1G49032, AT5G20190, GPAT7, AT1G47655, AT5G63690, AT1G64470, FTM1, AT2G06290, EDD1, AT2G29270, AT2G35920, AT4G03364, AT1G49330, AT5G66740, AT3G03670, AT5G52020, MYB3R-4, AT5G61470,
AT3G19520, AAE15, AT5G21110, AT5G22180, AT3G04640, CYP71B6, HIP1, CAX2, ENGase85A, AT3G51580, WDR5a, AT3G19540, AT4G35710, AT4G10030, HEMG2, AT1G21550, AT1G71460, AT2G04110, AT1G12411, RLP11, UGT71C5, BAG2, EXO70H3, AT5G20050, AT1G29240,
AT4G13680, AT4G24590, AT5G63260, AT5G27160, CLT1, DOF2.4, AT5G58480, AT5G66840, GID1A, AT2G13440, AT1G31090, AT2G45630, AT3G53980, AGT3, AT2G34910, BHLH32, AT4G23271, AT5G39370, SDR5, MLO12, AT3G56830, AT5G49840, AT5G23110, AT2G41090, AT1G23710,
NAC045, AT3G12830, LINC2, AT5G57950, AT5G16010, AT2G01680, TRE1, AT3G17100, AT5G23360, AT4G34170, AT1G64450, AT3G51120, AT3G06890, AT4G24050, PMEPCRF, Tic22-IV, AT5G49200, LPA3, PIP5K2, RALF23, AT4G08670, AT1G68030, CRF8, LOV1, AT3G04660,
AT3G58570, LCR7, MYB50, AT5G02950, SGR5, GRP-3, UMAMIT16-psi, AT3G44205, AT3G48420, AT3G12440, AT3G47190, MS5, AT5G44320, AT1G05920, AT1G80133, APY2, LCR72, AT5G65100, AT5G18350, CYP71B37, AT4G13261, SPHK2, AT5G03110, ATGA2OX1, AT4G17840,
AT5G57970, SUVR4, AT2G35390, AT3G20390, AT1G54440, BRXL1, ATCSLA15, AT1G21680, RD22, AT1G66870, AT4G31890, AT5G04910, AT3G51940, TBL43, AT5G19730, AT3G16200, AT5G60260, AT3G24040, AT1G57630, RUP1, AT4G00300, ERF8, AT5G23470, AT5G07870, GRP4,
AT1G15830, AT3G25260, AT5G58005, AT3G60960, AGP10, MBD4, AT5G27990, WDR5b, AGL8, NRT1.7, WUS, AT5G52840, AT3G59068, AT1G61270, AT2G42660, LLG3, AT1G55265, AT1G20230, AT1G48800, AT3G08840, PDE247, 3xHMG-box1, GSTT3, AGT2, CYP94B1,
VFB3, AT5G38670, TET14, NAC061, SYTD, AT2G29040, EXLA1, AT3G46350, AT5G10340, Cand7, AT2G18190, AT1G10690, AT5G42120, GYRB1, AT4G18060, GHS1, AT3G18145, AT3G49820, AT5G58410, AT1G72180, CRCK1, NLA, PAB6, AT5G49040, IGPD,
AT3G33103, PERK10, MCM4, TRX z, AT5G11990, AT1G04660, AT1G04810, AT3G56270, RGF6, NET4B, AT3G46810, ZYP1a, AT1G14810, PSRP6, AT2G27500, AHG1, PLPB, ECH2, AT1G22160, HCF152, ABCG11, AT1G20110, AT1G45760, AT4G30830, AT1G71520,
MLO1, AT1G08950, PUP10, XRCC3, CYCP1;1, GH9B18, OXA1L, CSLD5, LBD20, APC1, WAG2, CRK19, AT3G13820, PCFS4, AT1G65230, AT1G61400, GCL1, MED22B, AT5G16720, SEC6, AT5G35631, AT2G34585, XTH28, AT1G64190, ASHH3,
AT5G06670, AT3G50340, AT3G08530, AT3G25870, AT3G07440, AT5G67411, AT3G52860, AT1G09010, TPR4, AT1G64760, AT1G23200, AT4G30490, CYP98A9, TBL8, AT4G08190, SDG11, LBD15, AT5G49180, ERD10, AT1G35700, RALFL19, AT2G27580, RMA3, AT5G02850, AT4G17260,
EME1B, APC7, AT1G21975, AT2G01755, AT1G72530, AT5G67170, Tudor2, HVA22A, AT2G34610, CYP81D1, CNI1, AT5G37170, UGT78D2, AT3G47040, AT2G24780, AT2G26840, AT3G05220, GRP23, COR47, IAA7, AT2G14520, AT5G65370, FUT9, AT2G39650, NS2,
PDLP1, GLUR2, LEA7, PGDH, ENODL5, AT3G52561, AT2G33000, AT2G44760, GPAT2, AT3G17365, AT2G01970, VSR5, AT5G02160, AT5G23610, AUF1, UPL2, PDF1.2c, AT2G23100, BZIP60, AT3G45770, AT2G16750, AT5G01849, FEI2, AT2G18900, PHT1;5,
AT3G54570, SUMO2, CYP89A2, CLE25, TAF11, AT2G14200, GAD4, LAC1, AT4G03420, AT3G06460, AT4G26540, AT4G23493, AT3G16710, CYP79F2, AT1G50880, AT5G14105, LHCA4, AT1G15165, GATA1, AT3G16350, AT1G64385, AT3G22136, AT5G16350, AT1G67328, AT3G04715,
AT1G30340, AT3G51330, AT4G27020, AT2G27240, NAT7, RAD50, AT1G51130, AT5G10680, AT3G23450, CLL2, AT1G30600, NAC089, AT1G14950, AT2G35859, AT2G39280, FMO GS-OX5, AT1G35270, AT4G18940, AT4G15270, AT5G20885, AT1G48170, MS2, BUB3.1, AT1G19650, AT2G27535,
AT3G20541, AT2G43210, AT1G27880, AT3G45120, GulLO2, PRA1.A3, AT3G60897, AT3G03230, AT1G54070, AT3G19480, AT5G23130, AT1G04200, AT1G50400, AT5G61520, TUA1, AT3G18500, TLP10, AT1G63040, PDIL1-6, ABIL1, AT4G13330, AT2G33855, AT2G41410, AT5G25045, RUS1,
BPEp, AT4G18680, AT4G11400, PSAL, ZFP1, AT5G44300, CAK4, AT5G57290, AT2G24755, XK-2, AT2G28105, AT3G15520, AT5G16550, AT5G22850, VOZ1, AT4G28160, ROPGEF11, P1R1, AT3G43583, AT5G50360, AT5G04610, AT2G03010, AT1G75460, AT4G23860, GUS1,
AT3G57640, AT3G53690, RNL, AT2G35540, AT3G29034, AT1G16025, NAP7, ENODL17, AT1G52330, AT5G07910, AT2G34290, AT5G25585, AT1G55604, AT2G28390, AT5G16030, IPT8, AT3G10860, ABF1, MEE22, AT3G57450, AT5G67200, AT5G20000, BGLU3, AT1G05790, AtRZ-1c,
AT1G32928, MIR159a, UCP5, PAO3, AT4G31460, AT2G25950, AT5G40620, AT2G39920, ERF71, AT2G17477, AT5G17350, AT5G41494, AT1G21790, AT2G24060, PPX1, AT3G10250, AT5G19250, AT2G28270, AT3G28840, SK13, SBT4.12, SRC2, AT4G37550, HEC1, AT3G10430,
AT2G01790, GH9C1, AT2G41610, ENODL1, GRX4, AT1G56423, CBL10, MIR170, AGO5, AT5G05100, ABCG38, AT3G57310, VGDH2, AT3G54290, DCP5-L, MEE50, AT4G29050, AT5G27870, AT1G16680, AT1G44760, AT4G09150, AT1G08610, MS3, AT1G34660, AT4G27270,
AT4G02420, AT3G58400, AT1G28530, AT1G06270, PERK13, AT4G22190, AT3G57340, AT5G66940, AT4G02100, AT1G22700, AT5G43660, AT1G08530, AT1G20470, AT5G67000, DEAR2, AT1G58643, AT1G60420, CEL5, AT4G16650, AT4G01490, EP3, AT3G44326, AtCaN2, ATXR2, AT2G47890,
AT2G38090, HB24, AT2G42040, AT1G44000, AT1G01630, AT4G04925, AT4G36700, ALKBH2, RLP2, RBL10, AT1G70620, DPMS2, AT1G15230, AT3G58630, AT1G69350, HAM2, AT3G25790, AT4G05150, CCR3, AT1G23770, CYP702A3, AT3G23420, GSL05, TCP9, PPT1,
AT4G29950, FRK1, AT2G04150, NLP7, AT3G18535, ABCB15, AT5G10830, ADSS, AT1G78780, AT5G11720, TIC21, AT4G38950, BBX26, Iqd4, AT1G51380, AT3G27880, CNGC4, AT1G62500, NDA2, PMT2, RR14, AT1G20795, AT3G31430, AT3G05300, iPGAM1,
FZF, AT2G27228, BGLU16, AT3G09570, ZWI, IAR4, EXPA17, DPE1, CYCT1;2, YSL2, AT2G14870, SHV2, AT1G76510, AT3G03726, AT1G37036, AT5G04160, MFDX2, AT1G54500, AT5G14680, AT4G17700, AT5G40450, SK6, PUM4, AT1G32650, AT4G18930,
TPS21, AT2G04510, AT1G48120, AT2G28200, AT1G08735, AT3G24480, SIAR1, AT1G30845, AT5G25960, AT1G77880, ATCS, AT2G02870, ABCB19, SYD, AT5G51300, ZW9, AT5G24316, AT1G77500, SDH6, AT3G48240, FACE2, AT5G26330, GTE7, GCL2, MEE21,
AT5G23590, AT1G06990, AT3G58795, AT3G07320, AT3G60080, AT3G23170, AT2G16990, AT3G11100, AT3G01085, AT1G76878, AT1G04684, AT1G26880, PRAF1, AT4G03260, MES15, CYP72A7, GSL8, AT5G10130, AME3, AT4G11670, SD1-29, AT2G26030, MLO8, BRIZ2, CDSP32,
AT2G15560, AT1G48740, RHA2B, AT2G05790, AT2G42310, NHL3, AT1G03730, AT5G09540, ARLA1C, AT2G05910, EXPA21, AT2G33780, EMB3126, PSAD-1, AT4G35985, AT3G09160, AGL90, AT4G32330, AT2G26600, AT1G07020, AT3G42148, IRX9, VSR4, CLC-B, AT1G50603,
GATL6, SUVH5, AT1G43920, HAI2, AT4G29030, AT2G25830, KPHMT1, ASG1, AT1G01910, IDL2, ARK3, NIA2, AT1G71430, RPT3, DHAR3, AT4G17790, NP2, AT4G14000, AT2G21195, AT1G04540, AT5G53750, AT4G17245, BBX14, AT3G62725, AT1G60230,
CAX7, AT5G18550, AT2G07687, XERICO, AT4G32105, AT1G51610, AKINBETA1, RABA5b, CSY2, AT5G05250, AT2G28480, AT5G62960, AT5G45276, AMT2, AT3G22050, CLPS3, PIP2A, AT5G05570, PLDALPHA3, AT5G11325, AT5G04480, AT2G47870, AT1G16350, TDT, NUDX1,
AT5G37790, AT1G76140, RAP2.12, NAC025, UGT85A3, RAP2.10, AT5G38820, AT5G58150, FRS9, AT3G30885, MYB11, WIP4, AT4G11340, AT2G15320, AT2G04680, CYP709B1, AT5G20120, AT5G63120, AT1G26100, AT5G51900, LARP1b, AT1G20680, AT2G16310, AT1G49170, AT4G37690,
RPE, AT1G06470, GDU5, AT1G69680, AT4G03570, VHA-A3, AT2G47480, AT3G60440, AT3G24570, AT1G68390, AT5G21940, PSF2, ATBETAFRUCT4, AT3G63340, AT2G27385, RGL1, CKX2, WRKY46, DOF6, AT3G43240, FUT11, AT4G17100, CHR5, AT5G03460, E1 ALPHA,
ATG8H, AT5G17700, PPD6, AT3G26770, AT3G56590, mMDH1, AT3G57210, AT1G53350, AT3G52260, AT3G28650, AT3G25990, AT4G10780, GOS12, AT3G19100, U2AF35B, AT2G45670, GLN1;4, AT5G07980, AT4G27870, AT2G20550, AT3G09030, FBH1, AT2G05812, RPS11-BETA, SQP1,
AT2G20760, AT3G45810, AT2G19146, AT3G16840, NAC13, AT1G31163, APM1, SQE6, AT4G32670, AT3G51230, MRN1, AT3G54390, AT3G08610, AT3G09130, AT4G24350, AT3G20980, AT3G30835, PORB, MSR2, TBP1, GH9B5, AT1G19030, AT4G02425, TET5, VAP27-1,
AT1G64530, AT2G44060, GAI, AT2G32560, AT3G02250, MKP1, UGT89B1, AT5G47050, AT2G01008, AT1G27990, ROP9, NRPB9B, AT5G25470, AT3G18470, AT4G31960, AT2G06770, AT5G58800, AT2G43110, AT1G03230, AT2G46300, mtLPD2, AT1G04625, AT3G50900, AT1G49280, AT5G52540,
XTH14, AT5G55660, TBL18, AT3G15570, PFT1, CAT6, AT3G01760, AT1G30090, AT2G41040, TOC159, AT5G01150, AT3G50090, ACD2, AT5G41580, AT5G07960, AT3G60090, AT2G02061, AT2G24681, AT2G21780, AT3G20710, AT1G78040, AT3G52605, AT5G39785, AT5G53620, ATMAP4K ALPHA1,
UFO, AT1G51560, AT2G22890, CYP78A9, AT2G14860, UNE1, EMB1006, AT5G33260, AT1G31990, AGC2-1, AT2G14550, AT1G31760, SIK1, AT1G69050, PMP, AT1G12130, LHT1, AT5G06165, ABCG21, AT1G61660, AT3G22670, AT3G61826, AT1G23205, AT5G56240, AT3G19430,
AT3G11405, AT3G30834, AT2G23850, FOLT1, AT5G51130, GOS11, ANTR2, AT3G29270, AT4G04426, AT2G22345, SLAH1, TGA10, FBP7, ACT12, UGT71B8, AT5G07315, AT4G03480, PLA2-BETA, AT1G16930, MPS1, AT1G23660, AT1G31690, AT5G03590, OCT4, AT3G15180,
KNAT1, ZF14, AT5G38550, AHP2, AT3G10190, AT5G01010, LACS9, AT1G62330, ATGP4, AT1G74730, AT1G45234, GRF7, CHX2, AT5G53010, AT1G10820, ABCC2, AT1G52087, AT4G33440, NF-YB3, RPL21C, AT1G26200, AT3G12000, GATA16, AT1G05520, AT5G23027,
AT1G73570, CKX7, AT4G36180, AT2G44630, AT5G52620, AT3G53580, AT2G42835, AT3G01930, AT-IE, AT1G73130, MYB109, AT5G14790, SKIP6, AT1G53760, AT5G13470, AT3G54250, AT2G05810, MBAC1, DEG12, AT1G09176, AlaAT1, UTR6, AT2G19630, AT1G21090, GAUT15,
AT3G19500, AT2G11005, AT1G05170, AT1G66540, AT5G50890, MYB99, AT1G23724, AT2G25409, DOT1, AT1G75620, AT2G03490, ATL8, CRT1, SDP6, AT1G62680, AT5G38100, AT3G49900, ATCSLC08, AT4G31880, AT4G37900, ABR1, AT1G70770, PHI-1, AT5G67140, DRP5A,
AT5G19930, AT4G32378, AT2G39360, RLP13, NEK3, AT4G15260, TPX2, NFU1, LFY, AT4G14470, SSI2, OTP51, SWP, AT4G09920, AT1G18810, CXIP1, LTP5, TRM9, CAK1AT, FAC1, AT2G01250, AT1G15800, AT3G13410, ATPMEPCRC, AT5G49920,
AT2G05755, AT3G17110, AT3G06390, AT3G14395, NPC3, CASP1, MGT4, GAF1, AT1G15772, AT1G72270, SUVR2, AT4G04260, AT1G73210, TCP20, REF4, AT1G54420, AT5G19875, SYN1, AT1G52342, AT4G04293, AT1G29670, AT2G42650, c-NAD-MDH2, AT1G56080, NHL1,
AT5G40470, AT3G53294, AT1G06880, AT1G32670, WAVH2, ENODL19, AT3G21790, FAD7, bZIP52, AT4G01455, AT2G44290, AT4G30825, AT1G24290, ATL9, HPR, AT2G18910, MIF2, GLDP2, AT3G19895, AT5G45950, BT1, CESA6, AT3G49060, SR1, NHX5,
PRA1.B4, AT1G15760, SPDS3, AT4G18650, AT1G54215, AT1G31410, CDKD1;1, AT3G12545, AT1G52085, JAZ11, CKB1, AT1G06020, AT3G05170, NUDT8, AT2G02835, AT5G26830, HCAR, AT4G01535, AT2G37555, AT1G51370, AT1G30080, KIN2, AT1G45207, ACS10, RHD2,
KAN2, MEF3, AT2G03310, NDB2, AT1G66245, AT3G24670, AT3G01160, NADP-ME2, AT3G63380, AT1G71500, MUR1, AT1G60640, GLR1.1, HAE, ACBP3, ARPN, AT1G05270, AT3G60318, AT3G48440, AT1G75890, AT1G51910, SGT, ZAT, AT4G33870, AT5G24450
